DIMETHYL GAMBOGATE
Homo sapiens, DGIdb

Targets (5):
- VDR (vitamin D receptor): DTC
- USP1 (ubiquitin specific peptidase 1): DTC
- MAPT (microtubule associated protein tau): DTC
- CYP3A4 (cytochrome P450 family 3 subfamily A member 4): DTC
- TP53 (tumor protein p53): DTC
